Disease: autosomal dominant Charcot-Marie-Tooth disease type 2 due to KIF5A mutation
Species: Homo sapiens
Database: GenCC gene-disease validity submissions
Identifier: MONDO:0017940

Genes (1):
- KIF5A (kinesin family member 5A): supportive (autosomal dominant, Orphanet) PMID:21623771
